Relations of Homo sapiens IPO5 in curated interaction databases, through Pathway Commons

IPO5 interacts with AAR2 (BioGRID) [PMID 28515276]; ABCC6 (BioGRID) [PMID 29704455]; ACD (IntAct/BioGRID) [PMID 21044950]; ACLY (BioGRID) [PMID 35831314]; ADRM1 (BioGRID) [PMID 35831314]; AGR2 (BioGRID) [PMID 30575818]; AHCY (BioGRID) [PMID 35831314]; AIMP2 (BioGRID) [PMID 35546148]; AKAP1 (BioGRID) [PMID 34079125]; AKAP9 (BioGRID) [PMID 35271311]; AMBRA1 (BioGRID) [PMID 30166453]; ANKRD55 (BioGRID) [PMID 31620119]; ARHGAP24 (BioGRID) [PMID 36168627]; ARHGAP29 (IntAct/BioGRID) [PMID 32203420]; ARMCX3 (BioGRID) [PMID 33961781, 35271311]; ASB15 (BioGRID) [PMID 24337577]; ASF1B (BioGRID) [PMID 35831314]; ASH2L (BioGRID) [PMID 35831314]; ATG16L1 (BioGRID) [PMID 37689310]; ATIC (BioGRID) [PMID 22863883]; ATP1A1 (BioGRID) [PMID 26344197]; ATP2A1 (BioGRID) [PMID 34079125]; AVPI1 (BioGRID) [PMID 33961781]; AXL (IntAct/BioGRID) [PMID 35384245]; B2M (IntAct) [PMID 28169297].
IPO5 interacts with BAP1 (IntAct/BioGRID) [PMID 19615732, 29686263, 35446349]; BIRC3 (BioGRID) [PMID 30948266]; BRCA1 (BioGRID) [PMID 26831064, 34591612]; BRD4 (BioGRID) [PMID 32416067]; BSG (BioGRID) [PMID 34709727]; BZW1 (BioGRID) [PMID 35831314]; BZW2 (BioGRID) [PMID 35831314]; C11orf98 (BioGRID) [PMID 35271311]; C19orf53 (BioGRID) [PMID 35271311]; C9orf78 (BioGRID) [PMID 35241646]; CA9 (BioGRID) [PMID 23181366]; CAB39 (IntAct/BioGRID) [PMID 23414517]; CALCOCO2 (BioGRID) [PMID 33545068]; CAMTA1 (BioGRID) [PMID 33961781]; CAND1 (BioGRID) [PMID 26344197]; CAPZA1 (BioGRID) [PMID 35831314]; CAPZB (BioGRID) [PMID 35271311, 35831314]; CARM1 (BioGRID) [PMID 35831314]; CBL (BioGRID) [PMID 36470425]; CCDC59 (IntAct/BioGRID) [PMID 28514442, 35271311]; CCNF (BioGRID) [PMID 36114006]; CCT8 (BioGRID) [PMID 35831314]; CD274 (BioGRID) [PMID 36376293]; CDC25A (BioGRID) [PMID 27432908]; CDC42 (BioGRID) [PMID 31478661].
IPO5 interacts with CDC5L (IntAct/BioGRID) [PMID 20467437]; CDK7 (BioGRID) [PMID 36042349]; CENPA (BioGRID) [PMID 34079125]; CENPE (BioGRID) [PMID 35271311]; CEP162 (IntAct/BioGRID) [PMID 26638075]; CEP78 (BioGRID) [PMID 35271311]; CFTR (IntAct/BioGRID) [PMID 17110338, 29924966, 31324722, 36012204]; CHCHD1 (BioGRID) [PMID 32877691]; CHMP4B (BioGRID) [PMID 31586073]; CIT (BioGRID) [PMID 31586073]; CLEC4D (BioGRID) [PMID 34709727]; CLEC4E (BioGRID) [PMID 34709727]; CLTC (BioGRID) [PMID 26344197]; CNDP2 (BioGRID) [PMID 35831314]; COIL (BioGRID) [PMID 34079125]; COLGALT1 (BioGRID) [PMID 35831314]; CPSF6 (BioGRID) [PMID 35831314]; CRYBG3 (BioGRID) [PMID 35271311]; CSDE1 (BioGRID) [PMID 35831314]; CSE1L (BioGRID) [PMID 26344197]; CSNK2A2 (BioGRID) [PMID 35271311]; CUL2 (BioGRID) [PMID 35831314]; CUL3 (IntAct/BioGRID) [PMID 21145461, 35563538]; CUL7 (BioGRID) [PMID 24711643]; CYLD (BioGRID) [PMID 31067453].
IPO5 interacts with DCAF13 (BioGRID) [PMID 26344197, 35271311, 37689310]; DCAF4 (BioGRID) [PMID 37689310]; DDB1 (BioGRID) [PMID 35831314]; DDRGK1 (BioGRID) [PMID 32807901]; DDX10 (BioGRID) [PMID 35271311]; DDX56 (BioGRID) [PMID 26344197]; DET1 (BioGRID) [PMID 37689310]; DHX15 (BioGRID) [PMID 35831314]; DIRAS3 (BioGRID) [PMID 34079125]; DNAJB11 (BioGRID) [PMID 35831314]; DOCK8 (IntAct/BioGRID) [PMID 32203420]; DPP4 (BioGRID) [PMID 34709727]; DPPA3 (HPRD) [PMID 17143267]; DTNBP1 (IntAct/BioGRID) [PMID 17043677]; DUSP2 (BioGRID) [PMID 28675297]; DYNC1H1 (BioGRID) [PMID 35831314]; DYNC1I2 (BioGRID) [PMID 35831314]; DYNC1LI1 (BioGRID) [PMID 35831314]; ECT2 (BioGRID) [PMID 31586073]; EFTUD2 (BioGRID) [PMID 28515276]; EGFR (BioGRID) [PMID 23956138, 25754235]; EGLN3 (BioGRID) [PMID 26972000]; EIF4B (BioGRID) [PMID 35831314]; ELOB (BioGRID) [PMID 35831314]; EMG1 (BioGRID) [PMID 35271311].
IPO5 interacts with EP300 (BioGRID) [PMID 30110629, 33742100]; EZH2 (BioGRID) [PMID 27634302, 36517590]; EZR (BioGRID) [PMID 22863883]; FAF1 (BioGRID) [PMID 26811330]; FAM20C (BioGRID) [PMID 32149426]; FAS (BioGRID) [PMID 34917906]; FASN (BioGRID) [PMID 35831314]; FBL (BioGRID) [PMID 26344197]; FBXO33 (IntAct) [PMID 16797541]; FBXO6 (BioGRID) [PMID 22268729]; FGFR3 (IntAct/BioGRID) [PMID 35384245]; FKBP5 (BioGRID) [PMID 35271311]; FLNC (BioGRID) [PMID 35831314]; FLT3 (IntAct/BioGRID) [PMID 35384245]; FLT4 (IntAct/BioGRID) [PMID 35384245]; FN1 (IntAct/BioGRID) [PMID 19738201]; FOXRED1 (BioGRID) [PMID 25678554]; FURIN (BioGRID) [PMID 34709727]; FZR1 (BioGRID) [PMID 33306668]; GABARAP (IntAct/BioGRID) [PMID 20562859]; GABARAPL1 (IntAct/BioGRID) [PMID 20562859]; GABARAPL2 (IntAct/BioGRID) [PMID 20562859, 33961781]; GEMIN5 (BioGRID) [PMID 35831314]; GNL2 (BioGRID) [PMID 35271311]; GNL3 (BioGRID) [PMID 35271311].
IPO5 interacts with GOLGA4 (BioGRID) [PMID 35831314]; GPRASP3 (BioGRID/HPRD) [PMID 15034937]; GSK3B (BioGRID) [PMID 30711629]; GSPT1 (BioGRID) [PMID 35831314]; H1-0 (HPRD) [PMID 10228156]; H2AC4 (BioGRID) [PMID 27248496]; H2AC8 (BioGRID) [PMID 27248496]; H3-3A (BioGRID) [PMID 36089195]; H3-3B (BioGRID) [PMID 36089195]; H3C1 (IntAct/BioGRID) [PMID 29568061, 36089195]; H3C10 (IntAct/BioGRID) [PMID 29568061, 36089195]; H3C11 (IntAct/BioGRID) [PMID 29568061, 36089195]; H3C12 (IntAct/BioGRID) [PMID 29568061, 36089195]; H3C2 (IntAct/BioGRID) [PMID 29568061, 36089195]; H3C3 (IntAct/BioGRID) [PMID 29568061, 36089195]; H3C4 (IntAct/BioGRID) [PMID 29568061, 36089195]; H3C6 (IntAct/BioGRID) [PMID 29568061, 36089195]; H3C7 (IntAct/BioGRID) [PMID 29568061, 36089195]; H3C8 (IntAct/BioGRID) [PMID 29568061, 36089195]; H4C1 (BioGRID) [PMID 27248496]; H4C11 (BioGRID) [PMID 27248496]; H4C12 (BioGRID) [PMID 27248496]; H4C13 (BioGRID) [PMID 27248496]; H4C14 (BioGRID) [PMID 27248496]; H4C15 (BioGRID) [PMID 27248496].
IPO5 interacts with H4C16 (BioGRID) [PMID 27248496]; H4C2 (BioGRID) [PMID 27248496]; H4C3 (BioGRID) [PMID 27248496]; H4C4 (BioGRID) [PMID 27248496]; H4C5 (BioGRID) [PMID 27248496]; H4C6 (BioGRID) [PMID 27248496]; H4C8 (BioGRID) [PMID 27248496]; H4C9 (BioGRID) [PMID 27248496]; HAPSTR1 (BioGRID) [PMID 35776542]; HAUS1 (BioGRID) [PMID 35271311]; HDAC1 (IntAct/BioGRID) [PMID 26496610]; HDAC2 (IntAct/BioGRID) [PMID 23752268]; HEATR6 (BioGRID) [PMID 35831314]; HEXB (BioGRID) [PMID 22863883]; HIF1A (BioGRID) [PMID 27320910]; HIF1AN (BioGRID) [PMID 26972000]; HK2 (BioGRID) [PMID 22863883]; HNRNPF (BioGRID) [PMID 35831314]; HNRNPK (BioGRID) [PMID 34133714]; HSD17B12 (BioGRID) [PMID 26344197]; HSF1 (BioGRID) [PMID 36339263]; HSPA5 (BioGRID) [PMID 35831314, 36042349]; HSPH1 (BioGRID) [PMID 35831314]; HTRA4 (IntAct/BioGRID) [PMID 31470122]; HTT (IntAct) [PMID 32814053].
IPO5 interacts with HUWE1 (BioGRID) [PMID 25147182]; IMPDH2 (BioGRID) [PMID 35831314]; IPO4 (BioGRID) [PMID 22939629]; IPO7 (BioGRID) [PMID 26344197]; IPO9 (BioGRID) [PMID 26344197]; IRF3 (BioGRID) [PMID 26811330]; ITCH (BioGRID) [PMID 35831314]; ITGA4 (BioGRID) [PMID 22623428]; KCTD9 (BioGRID) [PMID 36055981]; KIF14 (BioGRID) [PMID 31586073]; KIF20A (BioGRID) [PMID 31586073]; KIF23 (BioGRID) [PMID 31586073]; KIF5B (BioGRID) [PMID 35831314]; KLC1 (BioGRID) [PMID 35831314]; KPNA1 (BioGRID) [PMID 12861017, 26344197]; KPNA5 (BioGRID) [PMID 26344197]; KPNA6 (BioGRID) [PMID 26344197]; KPNB1 (BioGRID) [PMID 22939629, 26344197]; KRAS (BioGRID) [PMID 27684187]; KRT18 (BioGRID) [PMID 35831314]; LARP1 (BioGRID) [PMID 35831314]; LAS1L (BioGRID) [PMID 22190735, 33961781, 35271311]; LCA5 (IntAct/BioGRID) [PMID 26638075]; LGALS3 (BioGRID) [PMID 24755837]; LGALS9 (BioGRID) [PMID 31995728].
IPO5 interacts with LLPH (BioGRID) [PMID 35271311]; LRPPRC (BioGRID) [PMID 35831314]; LRRC31 (BioGRID) [PMID 33005030]; LRRK2 (IntAct) [PMID 24725412]; LSM14B (BioGRID) [PMID 35831314]; LYN (BioGRID) [PMID 34079125]; MACIR (BioGRID) [PMID 33961781, 35271311]; MAGEA3 (BioGRID) [PMID 31267705]; MAGED2 (BioGRID) [PMID 35271311]; MAP1LC3A (BioGRID) [PMID 22963397]; MAP1LC3B (IntAct/BioGRID) [PMID 20562859, 33545068]; MAP1LC3C (IntAct) [PMID 20562859]; MAP2K2 (IntAct/BioGRID) [PMID 32707033]; MAP3K14 (IntAct/BioGRID) [PMID 30833792]; MAP4 (BioGRID) [PMID 35831314]; MAPT (IntAct/BioGRID) [PMID 35063084, 36634849]; MAST1 (IntAct/BioGRID) [PMID 32707033]; MCM7 (BioGRID) [PMID 26344197]; MCMBP (BioGRID) [PMID 35831314]; MCTS1 (BioGRID) [PMID 22863883]; MDP1 (BioGRID) [PMID 28675297]; MEPCE (BioGRID) [PMID 17643375]; MFN2 (BioGRID) [PMID 32877691]; MKI67 (IntAct/BioGRID) [PMID 26949251]; MOB3C (BioGRID) [PMID 37536630].
IPO5 interacts with MRPL20 (BioGRID) [PMID 33961781, 35271311]; MRPL34 (IntAct/BioGRID) [PMID 28514442, 33961781]; MRPL35 (IntAct/BioGRID) [PMID 28514442, 33961781]; MSN (BioGRID) [PMID 35831314]; MTMR3 (BioGRID) [PMID 27432908]; MUC1 (BioGRID) [PMID 17500061]; MYC (BioGRID) [PMID 30415952, 35013218]; NAP1L1 (BioGRID) [PMID 35271311]; NAP1L4 (BioGRID) [PMID 35271311]; NAPA (BioGRID) [PMID 35831314]; NBN (BioGRID) [PMID 15758953]; NBR1 (BioGRID) [PMID 33545068]; NCAPD2 (BioGRID) [PMID 35831314]; NCBP1 (BioGRID) [PMID 35831314]; NDN (BioGRID) [PMID 32529326]; NFYA (BioGRID) [PMID 35271311]; NOC3L (BioGRID) [PMID 33961781, 35271311]; NOC4L (BioGRID) [PMID 33961781, 35271311]; NOL7 (IntAct/BioGRID) [PMID 28514442, 33961781, 35271311]; NOL9 (IntAct/BioGRID) [PMID 28514442, 33961781, 35271311]; NOM1 (BioGRID) [PMID 35271311]; NOP14 (BioGRID) [PMID 33961781, 35271311]; NOP16 (BioGRID) [PMID 33961781, 35271311]; NOSIP (BioGRID) [PMID 36690276]; NOTCH1 (IntAct/BioGRID) [PMID 23022380].
IPO5 interacts with NPM1 (BioGRID) [PMID 23402259]; NRIP1 (IntAct) [PMID 35914814]; NRP1 (BioGRID) [PMID 34709727]; NTRK1 (BioGRID) [PMID 25921289]; NUMA1 (BioGRID) [PMID 35831314]; NUP153 (BioGRID/HPRD) [PMID 9114010]; NUP214 (BioGRID/HPRD) [PMID 9114010]; NUP62 (HPRD) [PMID 9114010]; NUP98 (HPRD) [PMID 9114010]; OCIAD1 (BioGRID) [PMID 32877691]; OFD1 (IntAct/BioGRID) [PMID 26638075]; OGA (BioGRID) [PMID 35831314]; OGT (BioGRID) [PMID 32994395]; OTUB1 (IntAct/BioGRID) [PMID 26752685, 35831314]; P2RY6 (IntAct/BioGRID) [PMID 30833792]; PABPC1 (BioGRID) [PMID 35831314]; PARD6B (BioGRID) [PMID 35831314]; PARP1 (BioGRID) [PMID 34079125]; PAWR (BioGRID) [PMID 35831314]; PBK (BioGRID) [PMID 35831314]; PCM1 (IntAct/BioGRID) [PMID 26638075]; PELP1 (BioGRID) [PMID 22190735, 33961781]; PIH1D1 (BioGRID) [PMID 28515276]; PLBD2 (BioGRID) [PMID 35271311]; PLEKHA4 (BioGRID) [PMID 31091453].
IPO5 interacts with PLS3 (BioGRID) [PMID 35831314]; PMS1 (BioGRID) [PMID 17148452]; POLR1D (BioGRID) [PMID 35271311]; POLR1G (BioGRID) [PMID 34079125]; POM121 (BioGRID) [PMID 33961781]; POM121C (BioGRID) [PMID 33961781]; POU2F1 (BioGRID) [PMID 35271311]; PPIH (BioGRID) [PMID 35831314]; PPP1CA (BioGRID) [PMID 35831314]; PPP1CB (BioGRID) [PMID 35831314]; PPP1R15A (IntAct) [PMID 29109149]; PPP2R1A (BioGRID) [PMID 35831314]; PREP (BioGRID) [PMID 35831314]; PRKCI (BioGRID) [PMID 35831314]; PRKCZ (IntAct/BioGRID) [PMID 31980649, 32707033]; PRKN (BioGRID) [PMID 32929329, 35256949, 35509820]; PRM2 (BioGRID) [PMID 33961781]; PRMT3 (BioGRID) [PMID 35831314]; PRNP (IntAct/BioGRID) [PMID 29791485]; PRPF8 (BioGRID) [PMID 28515276]; PRRC2B (BioGRID) [PMID 34133714]; PSMB6 (BioGRID) [PMID 35831314]; PSMC5 (BioGRID) [PMID 35831314]; PSMD10 (BioGRID) [PMID 35831314]; PSMD11 (BioGRID) [PMID 35831314].
IPO5 interacts with PSMD12 (BioGRID) [PMID 35831314]; PSMD13 (BioGRID) [PMID 35831314]; PSMD3 (BioGRID) [PMID 35831314]; PSMD6 (BioGRID) [PMID 35831314]; PSMD7 (BioGRID) [PMID 35831314]; PSME1 (BioGRID) [PMID 35831314]; PTBP3 (IntAct) [PMID 22575643]; PTEN (BioGRID) [PMID 31685992]; PTPN1 (BioGRID) [PMID 35831314]; PTPRA (BioGRID) [PMID 28675297]; PTPRE (BioGRID) [PMID 27432908]; PTPRH (BioGRID) [PMID 28675297]; PTPRN (BioGRID) [PMID 27432908]; PWP1 (BioGRID) [PMID 35271311, 37689310]; RAD50 (BioGRID) [PMID 35831314]; RAG2 (BioGRID/HPRD) [PMID 12861017]; RAN (BioGRID/HPRD) [PMID 9114010, 10944119, 26344197, 35271311]; RANBP1 (BioGRID) [PMID 35271311]; RANBP2 (BioGRID/HPRD) [PMID 9114010, 26344197, 35271311]; RANBP6 (BioGRID) [PMID 33961781]; RANGAP1 (BioGRID) [PMID 26344197]; RARA (BioGRID) [PMID 23402259]; RBIS (BioGRID) [PMID 35271311]; RECQL4 (BioGRID) [PMID 29229926, 34921745]; RET (BioGRID) [PMID 26638075].
IPO5 interacts with REXO4 (BioGRID) [PMID 33961781, 35271311]; RHOT1 (BioGRID) [PMID 33961781, 35271311]; RHOT2 (BioGRID) [PMID 32877691, 33961781, 35271311]; RHOU (BioGRID) [PMID 31871319]; RHOV (BioGRID) [PMID 31871319]; RIN3 (IntAct/BioGRID) [PMID 32552912]; RNF146 (BioGRID) [PMID 21825151]; RNF4 (BioGRID) [PMID 29180619]; RO60 (BioGRID) [PMID 35831314]; RPGRIP1 (IntAct/BioGRID) [PMID 26638075]; RPL13 (IntAct/BioGRID/HPRD) [PMID 9114010, 26186194, 28514442, 33961781, 35271311]; RPL23 (HPRD) [PMID 9114010]; RPL23A (BioGRID/HPRD) [PMID 9687515, 11682607]; RPL27A (BioGRID) [PMID 33961781]; RPL29 (BioGRID) [PMID 35271311]; RPL31 (BioGRID) [PMID 34079125]; RPL35 (BioGRID) [PMID 33961781]; RPL36AL (BioGRID) [PMID 33961781]; RPL37 (BioGRID) [PMID 33961781]; RPL5 (HPRD) [PMID 9687515]; RPL7 (IntAct/BioGRID) [PMID 20828572]; RPN1 (BioGRID) [PMID 26344197]; RPN2 (BioGRID) [PMID 26344197]; RPS20 (BioGRID) [PMID 35831314]; RPS6KB2 (BioGRID) [PMID 25324306].
IPO5 interacts with RPS7 (HPRD) [PMID 9687515]; RRBP1 (BioGRID) [PMID 35831314]; RRP1B (IntAct) [PMID 20926688]; S100A2 (BioGRID) [PMID 35831314]; SCAMP3 (BioGRID) [PMID 26344197]; SDC3 (BioGRID) [PMID 28675297]; SEC23IP (BioGRID) [PMID 35831314]; SEC61A1 (BioGRID) [PMID 26344197]; SENP3 (BioGRID) [PMID 33961781]; SERPINA6 (BioGRID) [PMID 33961781]; SFN (BioGRID) [PMID 26344197]; SIRT7 (BioGRID) [PMID 22586326]; SLC16A11 (IntAct) [PMID 28666119]; SLC27A2 (BioGRID) [PMID 33961781]; SLK (BioGRID) [PMID 35831314]; SMAD1 (BioGRID) [PMID 27703004]; SMS (BioGRID) [PMID 35831314]; SNAI1 (BioGRID) [PMID 29331416]; SNCA (BioGRID) [PMID 36634849]; SNW1 (IntAct) [PMID 20467437]; SOX2 (IntAct/BioGRID) [PMID 23667531]; SPDL1 (BioGRID) [PMID 30258100]; SPICE1 (IntAct/BioGRID) [PMID 26638075]; SQSTM1 (BioGRID) [PMID 33545068]; SRFBP1 (BioGRID) [PMID 35271311].
IPO5 interacts with SRP19 (BioGRID) [PMID 11682607]; SRSF3 (BioGRID) [PMID 35831314]; STAU1 (BioGRID) [PMID 23125841, 30948266]; STIP1 (BioGRID) [PMID 33239621]; STK4 (IntAct) [PMID 23386615]; STRAP (BioGRID) [PMID 35831314]; SUGT1 (BioGRID) [PMID 35271311]; SUMO2 (BioGRID) [PMID 19394292]; SYVN1 (BioGRID) [PMID 32738194]; TAF1D (IntAct/BioGRID) [PMID 19615732]; TANK (IntAct) [PMID 14743216]; TBC1D23 (BioGRID) [PMID 35831314]; TERF1 (IntAct/BioGRID) [PMID 21044950]; TEX10 (BioGRID) [PMID 33961781]; TGM2 (BioGRID) [PMID 35831314]; TINF2 (IntAct/BioGRID) [PMID 21044950]; TIPARP (BioGRID) [PMID 35439318]; TMPRSS11B (BioGRID) [PMID 34709727]; TMPRSS2 (BioGRID) [PMID 34709727]; TMPRSS4 (BioGRID) [PMID 34709727]; TNFAIP8 (BioGRID) [PMID 22863883]; TNPO1 (BioGRID) [PMID 22939629, 26344197]; TOP3B (BioGRID) [PMID 34709727]; TRIM14 (BioGRID) [PMID 29053956]; TRIM28 (BioGRID) [PMID 35831314].
IPO5 interacts with TRIM33 (BioGRID) [PMID 36261009]; TRIM67 (BioGRID) [PMID 36215168]; TSNAX (BioGRID) [PMID 35831314]; TSR1 (BioGRID) [PMID 35271311]; TXNRD1 (BioGRID) [PMID 22863883]; U2AF2 (BioGRID) [PMID 35831314]; UBA1 (BioGRID) [PMID 22863883]; UBC (BioGRID) [PMID 33141564]; UBE2M (BioGRID) [PMID 28581483]; UNC93B1 (IntAct/BioGRID) [PMID 30833792]; UQCRC2 (BioGRID) [PMID 26344197]; USP50 (IntAct/BioGRID) [PMID 19615732]; VCAM1 (IntAct/BioGRID) [PMID 19738201, 22623428]; VCP (BioGRID) [PMID 35562734]; VIRMA (BioGRID) [PMID 29507755]; WASL (BioGRID) [PMID 21988832]; WDR18 (BioGRID) [PMID 33961781]; WDR5 (BioGRID) [PMID 33022573]; WWOX (BioGRID) [PMID 30619736]; WWP2 (BioGRID) [PMID 31048545]; XPO1 (BioGRID) [PMID 26344197]; YAP1 (BioGRID) [PMID 25796446]; YWHAB (BioGRID) [PMID 35831314]; ZDHHC5 (IntAct) [PMID 31402609]; ZMYM3 (BioGRID) [PMID 35831314].
IPO5 interacts with ZNF330 (BioGRID) [PMID 34079125]; ZNF414 (IntAct/BioGRID) [PMID 28514442]; ZNF598 (BioGRID) [PMID 28685749]; ZRANB1 (BioGRID) [PMID 35944360]; ZUP1 (BioGRID) [PMID 29563501].